Organism: Homo sapiens
Source: Enrichr library DisGeNET
Set type: genes associated with a disease
Resource: https://www.disgenet.org

Genes (9):
ALPL, CUBN, FIGN, FUT2, GABBR2, MMUT, MTHFR, NBPF3, TCN1

Gene list: Vitamin B6 measurement
